Organism: Homo sapiens
Source: GeneSigDB
Tissue: Ovarian
Study organism: Human
Platform: affy_U133A
Source paper: PMID 15486232, Table11

Genes (53):
AQP3 AVPI1 B4GALT1 BCL3 CALM1 CALR CASP9 CCDC85B CD200 CD55 CDC42SE1 CHMP1B CREM CRISPLD2 CTBP1 CTTN CYP19A1 DDIT4 EIF5A ELL2 FOSB GAB2 GATA4 GNAL GPRC5C
H3-3B HOXA5 ID2 IGFBP1 IL11 ING1 INHBA KCNJ13 KLF4 NKX3-1 NPC1 NPY1R NR4A2 NR4A3 PTP4A1 RAB20 RPL37A RPL38 RPS10 RPS11 RPS20 SLC7A8 STC1 TLE3 TM4SF1
TUBA4A ZEB1 ZNF331

Signature: Ovarian_Wu05_54genes
TABLE 1. List of forskolin-induced genes (2-fold or more)
